Organism: Homo sapiens
Source: Rat Genome Database disease ontology annotations
Evidence codes: IAGP association of genotype and phenotype

Genes annotated directly (1):
- DIAPH1 (diaphanous related formin 1): IAGP from ClinVar; IAGP from OMIM; IAGP from ClinVar PMID:16199547; 5 more

Disease: Seizures, Cortical Blindness, and Microcephaly Syndrome
A severe autosomal recessive neurodevelopmental disorder characterized by microcephaly, early-onset seizures, severely delayed psychomotor development, and cortical blindness. (OMIM)
Identifier: DOID:9005489
Synonyms: PROGRESSIVE MICROCEPHALY-SEIZURES-CORTICAL BLINDNESS-DEVELOPMENTAL DELAY SYNDROME; SCBMS; seizures, cortical blindness, microcephaly syndrome
Parent terms: is a microcephaly; is a cortical blindness; is a epilepsy; is a syndrome
